Set: PMC2958833__F2
Species: Homo sapiens
Database: Harmonizome dataset PFOCR Pathway Figure Associations 2023
Description: Nutritional Programming in the Rat Is Linked to Long-Lasting Changes in Nutrient Sensing and Energy Homeostasis in the Hypothalamus (Pathway Figure Optical Character Recognition, )
Study: PMC2958833
Link: https://pfocr.wikipathways.org/figures/PMC2958833__F2.html
Set type: pathway

Genes (14):
PDK1, BDNF, TSC2, RXRA, GRB2, RORA, GSK3B, JAK2, PPARA, CLOCK, RICTOR, TSC1, RHEB, ELK1
